Organism: Homo sapiens
Source: ChEA3 tissue library, endocrine glands
Content: genes co-expressed with the factor in samples of this tissue

Co-expressed genes (300):
ZBTB4, CIC, RAB11FIP3, NFIC, SLC12A4, BCL2L2, PEX5, GLYR1, PDCD6IP, MINK1, FBRS, PRRC2A, CTDSP2, PI4KA, PPP1R12C, TAF15, TRIM26, RXRA, SETD1B, PHF2, SLC12A7, CDIPT, ZER1, CDC42BPB, CBX7,
TAOK2, CHD3, UPF1, ZC3H7B, TFE3, PIP5K1C, RAI1, INTS1, GPR107, TEX261, GORASP1, HDAC7, PRRC2B, GMIP, U2AF2, ZNF768, ARF3, PRR12, ADGRL1, CNOT12, STAT6, ZBTB7B, ARL8A, RHOQ, GGT7,
CTSZ, SUN1, NUCB1, MRTFA, ATP13A1, ZMIZ2, CEP170B, CSRP1, GAA, SLC39A7, ZDHHC5, EXOC7, BRD2, POLDIP3, TMEM129, RING1, FLII, CSNK1D, RAPGEF1, GNL1, TLE5, CYB561, NAGA, AP2B1, SDF4,
FOXJ2, MLLT1, UBTF, NFE2L1, PDE4A, RUSF1, ENPP4, ZNF219, NCOR2, ZNF865, TSPAN9, JADE2, ATN1, KIF1C, VANGL2, DNAJB2, TNK1, ZNF784, HIP1R, EFCAB14, PPP6R1, HNRNPA0, PPP6R2, RP5-1187M17.10, ABCA3,
ABTB1, CMTR1, RGP1, RNF38, CUX1, CPLANE2, MLLT6, PAFAH1B1, AXIN1, SCAF1, PMEL, WDTC1, CLSTN3, TATDN2, ZBTB22, EIF3C, MARK2, GAK, ODAD4, ZNF664, TNRC18, ZMYND11, METRNL, FLOT1, PLXNB2,
GSE1, RCBTB1, NBR1, N4BP3, MFSD6, SRPRA, ZNF142, RAB5B, CSNK1G2, ADD1, SPRYD3, SNPH, TEAD3, GIT1, DDX3X, DAB2IP, NECTIN2, REPIN1, SUPT5H, LMTK1, PRKCSH, DCTN1, FAM8A1, WAC, CTNNA1,
PHC1P1, SH3GLB2, PXN, LRP10, DDR1, MOAP1, CDC50B, HIRIP3, INPPL1, RBM15B, SACK1H, PALLD, NOP9, MAP3K3, AAGAB, PICK1, PTPN23, RPS6KA1, LZTR1, ISY1-RAB43, GBA2, TGOLN2, AKT1, ACTR1B, SAP30L,
SHTN1, RETREG2, MYO1C, SHC2, NBEAL2, ZNF837, CITED2, GOLPH3, SPRED2, TMEM184B, LARP1, RIPK1, USF2, LEMD2, FAM168B, CCDC9, TJP2, PBX2, MAGEE1, CCAR2, DENND1C, PLEKHB1, PRR14, ITPKC, MAP7,
PIGO, DIAPH1, TMEM74B, UNC119B, EIF4G2, HMCES, TMEM131, HNRNPA2B1, ABL1, SEPTIN9, BCL9, DVL3, SLC38A10, SMG7, HABP4, SLAIN1, VPS39, SORBS3, AGAP3, CD9, ZFAND3, ACVR1B, SLC25A23, TXNDC11, VPS26B,
PRKRIP1, FAM120A, CDC50A, RAB5C, CCDC92, SNRNP200, LAMB2, TMEM259, ATP2A2, TEF, UBP1, TMCO4, VAMP4, NCKIPSD, AC006449.1, AC006449.2, FBXL14, ATP5PBP5, NAP1L2, GRIK5, DTX3, ATXN7L3, RXRB, DLG5, DDX42,
NFATC1, SF1, RAP1GAP2, SEPTIN5, CALCOCO1, EIF4E3, STIM1, DMTN, AGPAT1, HSFX1, DCAF5, PIEZO1, PPM1M, EEIG1, ZNF653, PPP2R5B, SMG6, CNNM3, NDST1, ATP9A, SRCAP, RAB10, RIBC2, RAB7A, ZNF316,
ARHGEF11, ACTN4, NDRG1, DAG1, LYNX1, ZNF575, ZNF512B, STAT3, MAPK13, STS, RCAN2, GTF2F1, TRPC4AP, GLTPD2, PARP3, SH3BP5L, PPARD, ATP2C1, DAXX, HCG4P3, PI4KB, ABHD8, KAT2B, SOS1, PTPA

Transcription factor: MEF2D (myocyte enhancer factor 2D)
